CYP4A11
Homo sapiens, Harmonizome dataset Pathway Commons Protein-Protein Interactions

cytochrome P450, family 4, subfamily A, polypeptide 11. This gene encodes a member of the cytochrome P450 superfamily of enzymes. The cytochrome P450 proteins are monooxygenases which catalyze many reactions involved in drug metabolism and synthesis of cholesterol, steroids and other lipids. This protein localizes to the endoplasmic reticulum and hydroxylates medium-chain fatty acids such as laurate and myristate. [provided by RefSeq, Jul 2008] (NCBI Entrez Gene Database, 1579)

Link: http://www.ncbi.nlm.nih.gov/gene/1579
Set type: interacting protein
Association: protein-protein associations from low-throughput or high-throughput protein-protein interaction data
Measurement: association by data aggregation

Genes (3):
PIK3R1 PIK3R5 CYB5A
